Human adenovirus 16 100 kDa hexon assembly-associated protein (gene: L4)
Homo sapiens, Enrichr library Virus-Host PPI P-HIPSTer 2020

Set type: human proteins that interact, or are predicted to interact, with a virus or viral protein
Resource: http://phipster.org/

Genes (96):
NIFK RBMS3 YWHAQ PABPC1 PTBP2 PABPC4L TRA2A RNPS1 ESR1 MSN RBM11 HNRNPF STAT3 FUS PABPC1L2A YWHAZ CSTF2T CSTF2 EP300 U2AF2 RBM25 RBM4 HNRNPA2B1 SRSF12 NUCLEOLIN
GRB2 ARHGEF4 TRIM28 PUF60 LEMD3 RBM20 SRC SRSF5 EWSR1 RBM19 SFN SF3B4 RBM14 CDK2 PABPC5 SRSF4 RBMY1E RBMS1 RBPMS2 YWHAH SF3B6 EZR DAZ2 TDRD10 GRSF1
YWHAG SRSF6 HNRNPA3 HNRNPA0 NMI TRIB3 HNRNPR SFPQ RBM28 RBM34 APP CIRBP STAT1 SNRPA1 RBM8A SRSF1 SLIRP SYNCRIP RBM45 HNRNPL HNRNPM SNRPB2 MAGOH YWHAB NCBP1
HNRNPA1 RBM18 YWHAE DAZ3 ATM RBMY1A1 HNRNPC DAZ4 RBMY1F CELF6 VCAM1 CSNK2A1 DND1 CELF5 ALKBH8 NONO RBM44 RBM42 PFAS ELAVL1 GSK3B
